# Elevated circulating pristanic acid concentration

Organism: Homo sapiens
Source: Human Phenotype Ontology gene annotations

Concentration of pristanic acid in the blood circulation above the upper limit of normal.

Genes with this phenotype in their diseases (1):
- SCP2 (sterol carrier protein 2): sterol carrier protein 2 deficiency (OMIM:613724, 1/1)

Genes in whose patients this phenotype was looked for and not seen (1):
- DNM1L (dynamin 1L): encephalopathy, lethal, due to defective mitochondrial peroxisomal fission 1 (OMIM:614388, 0/2)

Identifier: HP:0034721
Parent terms: is a Abnormal circulating long-chain fatty-acid concentration
